MHC class Ib protein binding, via antigen binding groove
Canis lupus familiaris, Gene Ontology annotations

Binding to a major histocompatibility complex class Ib molecules via the antigen binding groove.

Identifier: GO:0023030
Parent terms: is a MHC class Ib protein binding; part of MHC class Ib protein complex binding
Aspect: molecular function
Evidence codes: IEA electronic annotation

Genes annotated directly (1):
- KLRD1 (killer cell lectin like receptor D1): enables, IEA
